Organism: Homo sapiens
Source: Enrichr library ARCHS4 IDG Coexp
Set type: genes whose expression correlates most with the named gene across public RNA-seq samples
Resource: http://amp.pharm.mssm.edu/archs4

Genes (299):
A1BG, AAMDC, ABCA9, ABCC9, ABHD18, ABRAXAS1, AC008686.1, AC012454.4, AC016712.1, AC073065.3, AC092933.4, AC110926.4, ACBD7, AFG2A, AFMID, AGMAT, AGO3, AL354828.2, AL590235.1, ALG1, AP1S3, ARHGAP22, ARIH1, ART3, ASB18,
ASPA, ATP1A4, ATP2C2, BNIP3P28, BPNT1, C1orf167, C1QTNF9, C20orf202, C2CD3, C2orf92, C4orf36, C5AR2, C9orf85, CA5A, CCDC146, CCNB3P1, CCNI2, CCR4, CCT6B, CEP43, CEP89, CFAP418, CFAP97D1, CMB9-22P13.1, CTC-543D15.1,
CTD-2026D20.3, CTD-2521M24.4, CYP2G1P, DAPK2, DCBLD1, DDX50P1, DDX51, DENND2C, DMAC2L, DYNC1I2P1, EFCAB11, EIF5AL1, EMC3-AS1, EML6, FAM107A, FAM124A, FAM177A1, FAM221A, FAM74A4, FAM81A, FAR2P3, FBXL18, FBXW10, FCAR, FEM1A,
FFAR4, FKBP9P1, FLJ42102, FOXP1, GABPB2, GEMIN6, GJC1, GK5, GOLGA1, GOSR1, GPLD1, GPR35, GPR82, GTF2H5, GTF2IRD2, H4C15, HCAR1, HERC2P5, HERC2P8, HES2, HINFP, HNRNPA1P54, HRCT1, IHO1, INSC,
IQANK1, IQCK, ITGA1, IZUMO2, KARS1P3, KB-1980E6.2, KCNG4, KCNJ14, KCNJ15, KCTD19, KIAA1210, KIF6, KIN, KIR3DX1, KIRREL3, KLHL30, KRT17P2, KRT18P59, L2HGDH, LINC02881, LIPH, LMOD3, LYPD5, LYRM1, LYRM4,
MANSC1, MARCKSL1P2, MARVELD3, METTL21A, METTL2B, MGAT4C, MGC2752, MLF1, MOGAT3, MORN3, MPV17L, MRPS17P1, MTHFD2P1, MYO15A, NAP1L6P, NCR1, NDUFV3, NEK5, NEK8, NF1P8, NMNAT1, NOL9, NOS1, NOVA2, NPBWR1,
NPFFR1, NUGGC, OLAH, ONECUT3, OPA3, OPHN1, OPRD1, ORC4, ORC6, P2RX5-TAX1BP3, PAG1, PCBD2, PCDHA5, PCDHB1, PCDHGA6, PDE4C, PEX26, PGBD4, PHKG1, PKD1L2, PLA2G4C, PLD5, PLIN5, PPIL6, PRRG4,
PRSS27, PTGES3L, PTGR2, RAD51D, RASA4, RASGRP3, RDH13, RHBDL2, RILPL1, RP1-296G17.3, RP11-10O17.1, RP11-113D6.10, RP11-144C15.1, RP11-154D3.1, RP11-15G8.1, RP11-192H23.4, RP11-208P4.1, RP11-229P13.2, RP11-260N14.1, RP11-270M14.1, RP11-286N22.8, RP11-290O12.1, RP11-292B8.2, RP11-2I17.1, RP11-307A17.2,
RP11-334E6.2, RP11-339B9.1, RP11-346I3.2, RP11-356C4.6, RP11-358L22.2, RP11-365H23.1, RP11-451G4.2, RP11-473P24.2, RP11-503N18.5, RP11-570L14.1, RP11-586D19.1, RP11-617J18.1, RP11-628J14.1, RP11-648O15.1, RP11-64C12.3, RP11-694O4.1, RP11-74M13.4, RP11-752G15.4, RP11-809N15.3, RP11-831H9.11, RP13-130D24.1, RP4-559A3.7, RP5-877J2.1, RPGRIP1, RPL12P38,
RPL19P18, RPL23AP59, RPL29P25, RPP14, RPS6KA5, RSKR, SEMA4F, SEPTIN14, SINHCAFP2, SLC13A4, SLC22A14, SLC25A16, SLC25A24P2, SLC25A3P1, SLC35E3, SLC36A2, SLC51A, SLC60A2, SLC9A4, SNX31, SPATA6, SPC25, SPECC1, SPIRE2, STEEP1,
STON1, SULT1C2, TACC2, TLCD2, TMEM145, TMEM213, TMEM233, TMEM239, TMPRSS11BNL, TOGARAM2, TRIM72, TRIML2, TSLIG3C, TTC28, TTC6, TTPAL, TUBBP2, TULP2, USHBP1, VENTXP4, WASHC2FP, YIPF4, YWHAQP5, ZBTB25, ZBTB8A,
ZBTB8B, ZDHHC14, ZNF234, ZNF26, ZNF396, ZNF445, ZNF490, ZNF506, ZNF527, ZNF557, ZNF641, ZNF665, ZNF70, ZNF713, ZNF716, ZNF786, ZNF788P, ZNF793, ZNF8, ZNF835, ZNF891, ZNF969P, ZNF99, ZNG1C

Gene list: GPR157 IDG GPCR ARCHS4 coexpression
